Organism: Mus musculus
Source: miEAA, NPInter precursor

microRNAs (1):
mmu-mir-200b

microRNA set: NONMMUG008874
